Gene set: Chilaiditi syndrome
Species: Homo sapiens
Database: Enrichr library Rare Diseases AutoRIF ARCHS4 Predictions
Set type: genes associated with a disease
Resource: https://amp.pharm.mssm.edu/geneshot/

Genes (200):
ATP1B2, TMEM25, DOK4, PLN, TRDN, CEP44, ATP1A2, ADAM22, CYP26B1, LRRC2, FILIP1, SYNPO2L, LDB3, MYLK3, RUVBL2, SOX8, ENDOG, NRAP, MDP1, RPS15P5, OTUB1, COXFA4, NDUFAB1, SPAG16, MYPN,
RP11-568J23.1, FAM222A, SCD5, NDRG2, TACC2, SLC6A2, BLOC1S4, ADHFE1, NDUFA8, NUDCD2, HMGN3, MYOM1, PHOX2A, PRDX5, CNTNAP3B, ZNF763, FAM30B, RP4-777O23.3, ZBED11, NEBL, CRABP2, AQP4, FAM163A, TTN, ENTREP1,
HAND2, SHD, ASB11, PDE4DIP, CMYA5, KIF26A, IDH2, SORBS1, MYO18B, SNTA1, HMGB2, BBLN, ZMAT5, BCO2, RPL17P49, MICOS13, AC107983.4, KB-1582A10.1, SLC36A2, SLC25A4, TEX13C, SVIL, VIPR2, HMCN2, KLHDC3,
EEF1A1P25, FBXO40, DTYMK, OLIG2, RPS7P14, PDCD6IPP2, ACTN2, NDUFB11, TECRL, GPR37L1, COX8A, DBH, TXLNB, CFAP73, CH17-472G23.4, SMYD1, COX5B, KLHL30, TMC1, KCNJ10, HMGN2, LSM7, RP11-188I24.1, MCC, RYR2,
MOB3B, UBE2C, RPL8P2, SELENOW, PLXNA4, PKP2, SELENOH, PRKAA2, DEXI, PDLIM3, PCDHGC3, ARL2, SLC4A8, ADAMTS9, RGS5, PPP1R12B, ALKBH7, ZBTB8OSP1, SCAND1, ATP5F1A, ACSBG1, CSPG5, RP11-766F14.2, FHOD3, NHP2,
JPH2, GPM6B, LAGE3, BDH1, SYT11, AC013461.1, PMF1, XIRP2, PARK7, POPDC1, SCHIP1, PEX16, PFKM, FBXO27, NDUFS8, FHL1, GRTP1, KCNQ2, GPRC5B, MYOM3, PMP2, C1orf21, PLEKHA6, BAALC, NEB,
ASZ1, RP4-706A16.3, CTNNA3, ART3, RWDD3, ZNF615, CCDC141, FAM181B, ADCY2, COQ4, SWSAP1, FOXL2NB, STYXL2, AC007969.5, PLEKHD1, CORIN, SYNM, MRPL55, NAA38, ADCYAP1R1, BCRP2, MIF, SCRN3, UNC45B, ZNF22,
COLGALT2, LMOD2, MYG1, PPP1R3A, INSYN1, RGMA, TBCB, FBN2, KLHL13, IL17D, SNAPIN, PLA2G10, GAMT, TSPAN3, MLC1, ANAPC11, PDLIM5, OLIG1, AOC4P, UQCR11, TLCD4-RWDD3, MYOM2, RPS12P2, TIMP4, DTNA
